H3K36me3_Penis Foreskin Fibroblast Primary Cells
Homo sapiens, Harmonizome dataset Roadmap Epigenomics Histone Modification Site Profiles

Set type: histone modification site profile
Association: gene-histone modification site profile associations by modification of histone near gene in cell or tissue
Measurement: histone DNA-binding by ChIP-seq

Genes (316):
AIF1L, CDC26, MIR4783, GP9, PEMT, PIK3CB, KCTD5, HMBS, PAQR4, FAAH, ABHD18, CTRL, MIR1248, UCN2, MYL4, TARBP2, WNT10A, FGF17, HEXIM2, PFDN5, DND1, MIR4252, CS, CCDC83, CCDC140,
GPX2, TEX35, MUS81, SNORA63, OR10AD1, TRAK2, HEBP1, SNORD138, SNORA58, SLED1, BCL2L11, TNFRSF6B, GGN, STRADB, PRLH, RORC, SKA3, MIR3679, ALKBH4, INKA1, MAB21L2, AOX2P, SH3GL1P2, HUS1B, RAB3A,
MORN1, NEURL2, ZNF747, COPS6, MIR1182, S100PBP, ZMAT5, CD27, SAMD4A, CTSA, SNORD116-11, FBXL16, RMI2, CKM, SNORD97, LOC100289650, MATN1, ANTKMT, SNORD127, SCNM1, SNORA54, GPAA1, MIR103B1, DAB2IP, GZF1,
SDHD, CBX5, MIR3662, ZNF791, RTBDN, LOC641367, LHX1, MIR597, F10, ZNF417, PRMT3, DHX38, FBXL6, MT2A, SNORA33, LCOR, CCDC166, RPS21, SUFU, CRYAA, ATG9A, LOC283332, MIR103A1, SNORD7, ZNF512,
SNX29P1, SNORD53, ACADVL, LOC100303749, MIR643, MIR331, SCGB1B2P, RAB8B, TTLL3, PTCD3, TAOK1, CADM4, BTF3L4, FITM1, MIF, OIP5-AS1, SCAPER, CORO1A, MIR4517, LY75-CD302, NPPC, SCARNA5, LHX2, CKMT2, SNORD100,
SNORD71, INE1, MGC12916, LAG3, FAM131C, MAP3K11, ANGPTL6, ZNF646, SNORD82, NOC2L, MT3, CIC, SYT15, PGGHG, MIR553, UBL4A, BIVM-ERCC5, LCN2, SNORD114-8, MIR637, SP7, MIR4458, EME1, PSMC3IP, TRARG1,
MIR381, KCNJ14, AJUBA, GHRLOS, MIR4678, FAM120AOS, GSDMD, TNNI1, AZU1, NAV2-AS4, PTX4, SNX29P2, CORO1B, FLRT1, ANKZF1, TEX38, SNORD88B, PCDHGA11, RANBP1, ST3GAL4, SMURF2, CHMP6, GPT, RPA4, ZSWIM8,
SYF2, STPG4, PRDX6, CPT1B, ZNF614, MTFR1L, LINC00475, CDK13, FXYD1, B4GALNT4, LINC01554, KLHDC8B, RPL13AP20, SPINT1, MGAT5, CPT1C, SMIM15, MIR4677, PURA, TXNL4B, OTOP2, SERPIND1, KCNC3, EYA3, TMEM200B,
ZSCAN4, DCUN1D2, HOXB9, USP32, C1QL4, ASPRV1, CYCSP52, MIR937, RPP25, SLC26A10P, SNORD87, GLRX5, LRWD1, CNTFR, BAIAP2L2, PCNA, ARGFXP2, OR1Q1, GMIP, MYOZ3, MIR4657, SLC9D1, UQCR10, SNORA17B, RNF169,
AGER, ZNF490, KRABD2, MIR4261, SNORD115-32, MIR4636, MIR4777, PRPF4, EBI3, SPDEF, HAGHL, TRAPPC14, MIR4523, TM9SF1, HECTD3, TMEM44, NOTCH2, MIR4304, PROB1, IFITM1, POU5F2, CBX8, EGR3, TIMM8B, USP20,
LYSMD1, PLA2G3, SPDYE5, SNORD116-14, RHOF, MRC2, SLC52A2, PSG5, EVPLL, IGFBP6, NIP7, NTN5, LINC00319, ZNF668, BPGM, LY75, MRPL27, NIT1, IGFLR1, PFDN2, CD79B, LINC01599, FOSB, MIR1247, MIR4292,
ARHGDIG, C9orf78, SNORD113-9, WBP2NL, MIR1244-1, SERPINB8, COA5, PAX2, MIR2116, TET3, ACYP1, GP5, MIR3940, MIR9-3, CDRT4, SF3B4, ANKRD30BL, PPOX, MIR221, ULK3, PRPH, HOXA6, POLR1A, SNORA81, MIR33B,
APBA2, ZNF768, SNORD117, TEX264, MIR4718, DDIT3, LOC100506023, TRIP11, TSGA10IP, PVALEF, C3P1, RER1, PHLPP2, SPTBN2, MTA2, FAM215A
